Gamma-aminobutyric acid B receptor (GABBR)
Therapeutic Target Database, successful target

Gene: GABBR1; GABBR2
Synonyms: Gamma-aminobutyric acid type B receptor; GPRC3; GABABR; GABA-BR; GABA-B-R; GABA-B receptor
Class: GPCR glutamate
Function: Within the heterodimeric GABA receptor, only GABBR1 seems to bind agonists, while GABBR2 mediates coupling to G proteins. Ligand binding causes a conformation change that triggers signaling via guanine nucleotide-binding proteins (G proteins) and modulates the activity of down-stream effectors, such as adenylate cyclase. Signaling inhibits adenylate cyclase, stimulates phospholipase A2, activates potassium channels, inactivates voltage-dependent calcium-channels and modulates inositol phospholipid hydrolysis. Plays a critical role in the fine-tuning of inhibitory synaptic transmission. Pre-synaptic GABA receptor inhibits neurotransmitter release by down-regulating high-voltage activated calcium channels, whereas postsynaptic GABA receptor decreases neuronal excitability by activating a prominent inwardly rectifying potassium (Kir) conductance that underlies the late inhibitory postsynaptic potentials. Not only implicated in synaptic inhibition but also in hippocampal long-term potentiation, slow wave sleep, muscle relaxation and antinociception. Component of a heterodimeric G-protein coupled receptor for GABA, formed by GABBR1 and GABBR2.

Drugs by highest clinical status
Approved: Baclofen (modulator); Gamma Hydroxybutyric Acid (modulator); Gabapentin (antagonist); Progabide (agonist)
Phase 3: [3H](R)-(-)-baclofen (agonist); Arabaclofen; Arbaclofen placarbil (modulator)
Phase 2: SGS742 (modulator); SSTarbaclofen (modulator); ASP8062 (modulator); GSK683699 (inhibitor)
Discontinued in Phase 3: SUN-09 (modulator)
Discontinued in Phase 2: AZD3355 (modulator)
Discontinued in Phase 1: AZD-9343 (modulator)
Preclinical: ADX-71943 (modulator)
Terminated: CGP-35348 (modulator); SCH 50911 (antagonist)
Investigative: CGP 54626A (antagonist); TG-3030 (agonist); PMID25050158C14 (modulator (allosteric modulator)); 4-Amino-3-benzofuran-2-yl-butyric acid (inhibitor); Phaclofen (antagonist); [125I]CGP 64213 (antagonist); CGP-34938 (inhibitor); (3-Amino-propyl)-phosphonic acid (inhibitor); CGP-29030A (modulator); BHF-177 (modulator); AVE-1876 (modulator); GABA-B receptor PAM (modulator); (3-Amino-1-ethyl-propyl)-methyl-phosphinic acid (inhibitor); CGP-35024 (inhibitor); 4-Amino-3-(5-bromo-thiophen-2-yl)-butyric acid (inhibitor); ((Z)-3-Amino-propenyl)-methyl-phosphinic acid (inhibitor); CGP 55845 (antagonist); 4-Amino-3-thiophen-2-yl-butyric acid (inhibitor); 4-Amino-3-(5-methyl-thiophen-2-yl)-butyric acid (inhibitor); 4-Amino-3-(5-chloro-thiophen-2-yl)-butyric acid (inhibitor); CGP 46381 (antagonist); amino-propylphosphinic acid (agonist); CGP 71872 (antagonist); (R)-5-Amino-3-(4-chloro-phenyl)-pentanoic acid (inhibitor); [125I]CGP 71872 (antagonist); CGP 56999A (antagonist); 4-Amino-3-(2-chloro-phenyl)-butyric acid (inhibitor); (3-Amino-1-hydroxy-propyl)-methyl-phosphinic acid (inhibitor); CGP 47656 (agonist); CGP 64213 (antagonist); CGP-36216 (inhibitor); saclofen (antagonist); 2-hydroxy-saclofen (antagonist); (3-Amino-phenyl)-phosphonic acid diphenyl ester (inhibitor); CGP-35582 (inhibitor); 4-Amino-3-(4-fluoro-phenyl)-butyric acid (inhibitor); CGP-44532 (agonist); (3-Amino-propyl)-hydroxymethyl-phosphinic acid (inhibitor); (3-Amino-propyl)-hexyl-phosphinic acid (inhibitor); CGP 62349 (antagonist); ((E)-3-Amino-propenyl)-methyl-phosphinic acid (inhibitor); 3-ammoniopropane-1-sulfinate (inhibitor); [3H]CGP27492 (inhibitor)
